# Tasor (transcription activation suppressor)

Organism: Mus musculus
Source: TransmiR v3, ChIP-seq

Level 1: binding at a predicted promoter (2):
- mmu-mir-6236
- mmu-mir-101c

Level 2: binding at a promoter supported by high-throughput data (11):
mmu-let-7a-1, mmu-let-7d, mmu-let-7f-1, mmu-mir-148b, mmu-mir-3069, mmu-mir-3572, mmu-mir-5113, mmu-mir-6402, mmu-mir-677, mmu-mir-709, mmu-mir-7652
